ZNF205 (zinc finger protein 205)
Homo sapiens, ChEA3 tissue library, prostate

Content: genes co-expressed with the factor in samples of this tissue

Co-expressed genes (300):
NEURL4, LIAT1, SPNS1, C14orf93, E2F4, ATG101, PPP1R9B, AK1, CHMP6, TEN1, DHRS4, BAHD1, RP11-104G3.2, NOL12, RP11-195F19.5, PRPF31, MRPL46, FADD, DNAAF19, KDM8, CCNQ, SULT1A2, GAPDHS, NUBP2, EMC9,
FAM187A, PLA2G15, TMEM102, OGFOD2, FAM86FP, C20orf204, RNF166, DNASE1L2, MYL6B, AC010547.9, MDP1, SULT1A3, ZNF174, LA16C-306E5.2, C15orf61, DUS2, INCA1, PARP16, DIPK1B, RPS4XP16, OVCA2, RIOX1, FAM86KP, PYY2, RP11-111F5.5,
SRP54-AS1, MRPS31P4, RP11-551L14.8, FBP2, TP53I13, WASHC2FP, C6orf47, SNF8, NRN1L, AP000304.12, PPP1R35, MBLAC1, FIGNL2, RP11-231C14.6, DFFBP1, WDR24, OS9, RP11-81A22.5, PCBP2, MIPEPP3, UBE2Q2P16, TP53TG3D, ARL6IP4, CCL27, TMEM258,
AC093724.2, RP11-69H7.2, SPDYE12, ZCCHC18, KRT8P47, SYNJ2BP-COX16, NCOR1P1, STUB1, FAM90A1, FAM86HP, KRT18P4, EMG1, TEX21P, TUBBP5, AC010642.2, ESRRAP2, RP11-392E22.5, KRTAP5-2, ARMC5, ACKR5, ACTG1P10, TCP10L, AP002884.2, STAC3, RP11-529H20.3,
RP11-23J9.7, VPS11, ZFTA, SUGT1P1, SMURF2P1, NUDT14, GFER, CICP4, ALKBH6, RP3-461F17.3, PELI3, RP11-182J1.14, ABHD16A, RP11-402G3.3, RP11-340E6.1, C14orf180, RP11-214K3.25, RP11-77K12.5, RP11-885B4.2, RP11-145E5.5, BCRP7, RP11-508N22.9, PTCHD3P1, CDK3, GOLGA8H,
CWC15, SRA1, RP11-795F19.5, SMIM10L2B, CSPG4P13, RP11-702H23.2, TSTD3P, CR848007.2, TBC1D26, CHST4, GOLGA8M, RP11-727A23.1, UBE2Q2P6, CTD-2547E10.6, BCL7C, CSPG4P5, KCNE5, ZCCHC12, OR6E1P, ATE1OSP, HOXA6, ENDOU, RP11-844P9.2, RP11-123K3.4, MISFA,
AC073135.8, CICP6, ENHO, BMS1P21, ADAM21, ZSWIM9, HSFY2, CSH2, MBL1P, ULK4P1, FAM91A3P, RP11-369J21.13, NINJ2, TMEM191A, ST6GALNAC6, CEP131, POLDIP2, RP4-614O4.11, ZC3H10, BMS1P7, RP11-382B18.5, DRICH1, CDRT15, ADGRG3, RP11-106M3.2,
SMIM2, UBE2Q2P11, AC016582.2, RP11-403P17.5, TZMP1, RP11-141C7.5, RP11-73B2.6, DMBT1, AC023908.1, RP11-193F5.4, RP1-37E16.12, TUBA8, AC090774.2, GOLGA2P2Y, RNF40, RAB40AL, CTD-2313N18.7, PFN1P3, LAP3, RP11-403F21.4, RP11-506K19.1, OR8T1P, RP11-343C2.7, RP11-23J9.6, KRT8P50,
MYG1, SIGLEC22P, IMPA1P1, RP11-98L5.5, RP11-266K4.1, ULK4P2, LGR5, CTXN2, ACOT6, GOLGA8O, ISL2, EDC4, EEF1DP2, RP11-586K12.13, PPP2R2D, GLUD1P6, FAM238A, PTP4A1P6, RP1-172N19.1, RP11-215A19.2, RP11-15B24.3, ZNF747, CENPBD1P, ALPI, AC025263.3,
RP11-404P21.9, CSH1, CCDC196, ALPP, RPL13P6, RP11-756A22.7, RP11-727A23.8, RP5-937E21.8, METTL1, KLRA1P, REG3A, XX-FW81066F1.2, CATSPERZ, NME2P1, ANKFN1, PPP1R2P1, FAM187B2P, WFIKKN2, RP11-342A23.1, RP11-74M13.5, AC055876.1, CTD-2285G11.1, FRG2KP, AC004381.8, OR5BT1P,
TOMM40, DEFB131A, RP11-192I24.1, CDRT15P1, RPL23AP11, RP11-433C9.3, REP15, BRD3OS, RP11-98L12.2, RP11-453E17.3, PRAC2, CELF6, ZP3RP, DEFB109D, GPR162, AC005779.2, ZNF705A, RPSAP41, IGKJ2, RP11-64D22.5, IDSP1, RP11-346J10.2, RPL7P42, PARP4P3, PGA5,
RNF126, NPM1P23, RP11-1221G12.2, RP11-605P22.1, OR7E126P, CCDC33, RP11-741G21.1, RP11-343C2.9, RP3-370M22.8, RP11-481L19.3, DEFB109B, ENPP7P7, HOXB4, RP11-303G3.6, RP11-212P7.1, RP13-228J13.10, ZBTB32, BMS1P3, AC007228.8, RP11-536C10.20, SPTLC1P1, CTD-2649C14.1, RFPL1, ZBTB45P1, RBMY2BP
